Disease: dilated cardiomyopathy 1AA
Species: Xenopus tropicalis
Database: Alliance of Genome Resources disease annotations
Description: A dilated cardiomyopathy that has material basis in mutation in the ACTN2 gene on chromosome 1q43.
Identifier: DOID:0110428
Synonyms: CARDIOMYOPATHY, DILATED, 1AA, WITH OR WITHOUT LEFT VENTRICULAR NONCOMPACTION; CMD1AA
Parent terms: is a autosomal dominant disease; is a dilated cardiomyopathy
Evidence codes: IEA electronic annotation

Associated genes (1):
- actn2 (actinin alpha 2): implicated via orthology, IEA based on ACTN2 (Hsa)
